Organism: Mus musculus
Source: Enrichr library MGI Mammalian Phenotype 2017
Set type: genes associated with a phenotype

Genes (10):
- Adam15 (ADAM metallopeptidase domain 15)
- Atm (ataxia telangiectasia mutated)
- Ifngr1 (interferon gamma receptor 1)
- Irf4 (interferon regulatory factor 4)
- Lyst (lysosomal trafficking regulator)
- Psmb8 (proteasome (prosome, macropain) subunit, beta type 8 (large multifunctional peptidase 7))
- Psme2 (proteasome (prosome, macropain) activator subunit 2 (PA28 beta))
- Sirt2 (sirtuin 2)
- Stat6 (signal transducer and activator of transcription 6)
- Tnxb (tenascin XB)

Set: MP:0002166 altered tumor susceptibility
